Disease: Spondyloepiphyseal dysplasia tarda
Species: Homo sapiens
Database: Orphanet rare diseases and associated genes
Description: A rare primary bone dysplasia characterized by postnatal onset of disproportionate short stature manifesting within the first two decades of life, associated with short trunk and short neck, arm span significantly greater than height, dorsal kyphosis, lumbar hyperlordosis, barrel-shaped chest, and progressive joint and back pain with precocious osteoarthritis.
Identifier: ORPHA:93284
Parent terms: is a Spondyloepiphyseal dysplasia and spondyloepimetaphyseal dysplasia

Associated genes (1):
- TRAPPC2 (trafficking protein particle complex subunit 2): disease-causing germline mutation(s), PMID:20301324
